Organism: Homo sapiens
Source: Harmonizome dataset PFOCR Pathway Figure Associations 2023
Set type: pathway

Genes (25):
- GRB2 (growth factor receptor bound protein 2)
- JUN (Jun proto-oncogene, AP-1 transcription factor subunit)
- FAS (Fas cell surface death receptor)
- BDNF (brain derived neurotrophic factor)
- GCK (glucokinase)
- NLK (nemo like kinase)
- NGF (nerve growth factor)
- ECSIT (ECSIT signaling integrator)
- DAXX (death domain associated protein)
- MAX (MYC associated transcriptional regulator X)
- PATE2 (prostate and testis expressed 2)
- STMN1 (stathmin 1)
- MOS (MOS proto-oncogene, serine/threonine kinase)
- TRAF2 (TNF receptor associated factor 2)
- JUND (JunD proto-oncogene, AP-1 transcription factor subunit)
- GAPDH (glyceraldehyde-3-phosphate dehydrogenase)
- EGFR (epidermal growth factor receptor)
- FLNA (filamin A)
- MST1 (macrophage stimulating 1)
- PAK1 (p21 (RAC1) activated kinase 1)
- TAB2 (TGF-beta activated kinase 1 (MAP3K7) binding protein 2)
- ELK1 (ETS transcription factor ELK1)
- SRF (serum response factor)
- TAB1 (TGF-beta activated kinase 1 (MAP3K7) binding protein 1)
- CD14 (CD14 molecule)

Gene list: PMC2919048__F8
Comparative Analysis of Extra-Embryonic Endoderm Cell Lines (Pathway Figure Optical Character Recognition, )
Study: PMC2919048
Link: https://pfocr.wikipathways.org/figures/PMC2919048__F8.html
